# TBX5 (T-box transcription factor 5)

Organism: Homo sapiens
Source: ChEA3 tissue library, pancreas
Content: genes co-expressed with the factor in samples of this tissue

Co-expressed genes (300):
CMKLR1, OPRK1, SLC4A1, LRRC4C, RP4-673D20.6, GRM3, CCDC148, PPP1R2B, MTHFD2P1, MYADML, LILRA5, CD3G, MYO3B, TBR1, FAM110D, SULT1A1, CDKL1, RP11-93O17.2, EFR3B, SLC35G3, EMX2, OR7E21P, ARIH1, SCUBE1, CELF5,
SRGAP2B, RP11-638L3.4, RP11-350G24.2, RP5-928E24.4, PSMC1P3, CNR2, SLC25A48, INTS6, BRD7P1, RPL7AP69, RPGRIP1, VN1R8P, PRAMEF17, RP11-266E8.2, RHD, AC091493.1, RP11-159K7.1, GBP1P1, ZNF66, GPR85, RP11-480O10.2, SEC63P2, CEP112, MTATP8P2, RP11-329N22.2,
PPP1R12BP1, LARP1BP1, RP5-964H19.2, RP11-66N5.2, CDY7P, UBE2HP1, RPS3AP46, MIR9-1HG, CTD-2062F14.2, RP11-534I8.1, FARSBP1, RP11-382J24.2, GCM1, RP11-1217F2.22, PPM1N, CTD-2299E8.1, AK6P2, GNAQP1, AC008686.1, RP6-159A1.2, LMO3, HMGN1P14, OR7E55P, MYOG, RP3-455H14.1,
AC025263.3, RPS5P7, ZNF736P11Y, RP11-307L3.2, CDC42SE1, KRTAP5-4, ZNF284, HTATSF1P1, FGF8, CRB1, RPS2P45, CYCSP35, CTD-3233P19.8, DNAJB5P1, RPL22P18, RP11-43P5.1, AC004386.4, RP11-420K14.1, MTND4P13, RP13-383K5.4, RP11-703I16.3, RP11-531F16.3, CTAGE12P, AC010733.5, RP11-113I24.1,
VEZF1P1, RP11-104C4.6, OR7E148P, OR8B5P, OR2H2, TSPY5P, CCNDBP1, OTUD4P1, RP4-775C13.1, ZNF72BP, MSX1, SDAD1P2, AC090453.1, IMPDH1P6, RP11-548N1.1, PGBD4, RP11-628J14.1, RP11-472B18.1, PDGFA, OR7E35P, KLLN, ALG14, NDUFB4P2, UBTFL9, TTC39C,
MTND1P14, DASS-23B5.1, UBE2NL, ABC7-42418200C9.1, CSF2RA, MARK2P8, IFNL3P1, WIF1, RNASEH2B, ERHP1, RPS20P35, PCNX2, RP11-532L16.1, RP11-364M6.1, LYPD4, RP11-309P22.1, RPL23AP19, ADRB1, USF1, MTND2P40, TPT1P12, AICDA, SYCP3, SERBP1P1, CMB9-14B22.1,
MTND5P21, ZNF92P2, RP5-994D16.11, RP1-292B18.1, NIFKP4, GDPGP1, TMEM239, RP11-883G10.1, CT55, RP11-342F17.2, UBTFL11, HNRNPA1P47, PPIL6, FUCA1P1, RP11-21G15.1, SHLD2P2, RPL6P21, SDHCP4, KB-1980E6.2, RP3-341D10.1, RP11-451G4.2, KXD1, RP11-503N18.5, DCUN1D3, CIBAR1P1,
ZNF688, FAM76A, AC073264.10, MS4A10, TPT1P11, NPM1P14, YWHAQP7, BCDIN3D, SVIL2P, TEX56P, GPATCH2, CTD-2538A21.1, ERBB4, RP11-347H15.2, TUBB4BP7, ZNF723, RP11-494M8.1, PPIAL4G, CNDP1, RP11-473P24.2, SALL3, ZNF519P3, AC004938.5, NPM1P11, PPARA,
DLX6, SCRG1, NT5C3AP1, RP11-354K4.1, AC073055.2, EYA1, AC017078.1, SLC13A1, HMGB3P5, RPS3AP5, RPL7P36, CCNL2P1, RP11-349N19.2, DDX6P2, IBA57, GTF2IRD2P1, SHCBP1L, HS3ST3B1, HNRNPA1P28, AKAP17BP, RHOXF2B, WNT3, FGF18, CACNG2, MARVELD2,
ENO4, YWHAZP3, GAN, RPS6P21, SFI1, CD47, RP11-474L11.5, SPMIP2, RP11-792A8.3, EIF2S2P5, BAG4, RAD51AP1P1, SDC3, RP4-791C19.1, CELF4, TNIP3, RPL4P1, RP11-163G10.2, RP11-608O8.2, ZNF285, GSTA9P, RP1-34L19.1, KIAA0825, RP11-383G6.4, IL5RA,
ZNF733P, RBM20, ZNF849P, ZNF578, PMS2P5, STAR, KIAA1210, RPL7AP64, PAX1, KLHL34, OFD1P17, NAP1L1P2, RPL23AP48, SLC60A2P1, AC015688.3, ST13P3, RP11-256K7.1, PSG2, ELAVL3, MTRNR2L4, HNRNPA1P23, GPLD1, RP6-191P20.3, MKRN5P, ERVFRD-1,
MS4A2, RP11-466F5.9, RP11-613H2.2, PGK1P2, DR1, TPM4P1, TUBBP2, SERAC1, TRIM36, AC013470.6, ZNF680P1, CFAP53, BROX, RP11-129B9.1, HSP90AB3P, RP11-694O4.1, ADNP, RP11-32B5.1, EEF1GP3, RP11-359H18.2, CSRP3, SPATA6, SENP2, RPL7AP31, RP11-112N23.1
